Set: Choroideremia
Species: Homo sapiens
Database: Harmonizome dataset DisGeNET Gene-Disease Associations
Description: OMIM mapping confirmed by DO. [SN]. (Human Disease Ontology, DOID_9821)
Link: https://www.disgenet.org/browser/0/1/0/C0008525
Set type: disease
Association: gene-disease associations curated from genetic association studies
Measurement: genetic association by data aggregation from genome-wide association and other genetic association studies

Genes (38):
- RAB7A (RAB7A, member RAS oncogene family)
- PTCH1 (patched 1)
- RAB7B (RAB7B, member RAS oncogene family)
- TAS2R38 (taste 2 receptor member 38)
- ERG (ETS transcription factor ERG)
- AGFG1 (ArfGAP with FG repeats 1)
- BEST1 (bestrophin 1)
- PRPH2 (peripherin 2)
- CCDC6 (coiled-coil domain containing 6)
- ZC3HAV1 (zinc finger CCCH-type containing, antiviral 1)
- EPHA2 (EPH receptor A2)
- RAB6A (RAB6A, member RAS oncogene family)
- PLXNA2 (plexin A2)
- RAB38 (RAB38, member RAS oncogene family)
- IMPG1 (interphotoreceptor matrix proteoglycan 1)
- RAB27B (RAB27B, member RAS oncogene family)
- POU3F4 (POU class 3 homeobox 4)
- RAB27A (RAB27A, member RAS oncogene family)
- CHM (CHM Rab escort protein)
- IMPG2 (interphotoreceptor matrix proteoglycan 2)
- POTEF (POTE ankyrin domain family member F)
- F9 (coagulation factor IX)
- CD14 (CD14 molecule)
- NOC2L (NOC2 like nucleolar associated transcriptional repressor)
- CD99 (CD99 molecule (Xg blood group))
- CHML (CHM like Rab escort protein)
- RET (ret proto-oncogene)
- RPE (ribulose-5-phosphate-3-epimerase)
- UPF1 (UPF1 RNA helicase and ATPase)
- RPE65 (retinoid isomerohydrolase RPE65)
- GDI1 (GDP dissociation inhibitor 1)
- IL33R (interleukin 33 receptor)
- OPN4 (opsin 4)
- RHO (rhodopsin)
- EGFR (epidermal growth factor receptor)
- ACTB (actin beta)
- MPZ (myelin protein zero)
- UBE3B (ubiquitin protein ligase E3B)
